microRNA family: miR-876-5p
Species: Mus musculus
Database: TargetScan Mouse
Method: predicted from conserved seed matches in 3' UTRs; 8mer sites are usually the strongest, then 7mer-m8 and 7mer-A1

Predicted targets whose best site is 7mer-1a (63):
- 1600012H06Rik (RIKEN cDNA 1600012H06 gene)
- 1700030K09Rik (RIKEN cDNA 1700030K09 gene)
- 2310057M21Rik (RIKEN cDNA 2310057M21 gene)
- Abl1 (Abl proto-oncogene 1, non-receptor tyrosine kinase)
- Acot13 (acyl-CoA thioesterase 13)
- Ago1 (argonaute RISC catalytic subunit 1)
- Ankfn1 (ankyrin-repeat and fibronectin type III domain containing 1)
- Ankrd13c (ankyrin repeat domain 13c)
- Aqp2 (aquaporin 2)
- Arrdc3 (arrestin domain containing 3)
- Atf7ip (activating transcription factor 7 interacting protein)
- Bcl7a (B cell CLL/lymphoma 7A)
- Bend4 (BEN domain containing 4)
- C1qtnf2 (C1q and tumor necrosis factor related protein 2)
- Cbarp (calcium channel, voltage-dependent, beta subunit associated regulatory protein)
- Cep43 (centrosomal protein 43)
- Chmp4b (charged multivesicular body protein 4B)
- Cntd1 (cyclin N-terminal domain containing 1)
- Commd2 (COMM domain containing 2)
- Crk (Crk proto-oncogene, adaptor protein)
- Cul5 (cullin 5)
- Dgat1 (diacylglycerol O-acyltransferase 1)
- Eif5b (eukaryotic translation initiation factor 5B)
- Erc1 (ELKS/RAB6-interacting/CAST family member 1)
- Fbxl20 (F-box and leucine-rich repeat protein 20)
- Fmn1 (formin 1)
- Gm26596 (predicted gene, 26596)
- Hnrnpu (heterogeneous nuclear ribonucleoprotein U)
- Kif13b (kinesin family member 13B)
- Klhdc8a (kelch domain containing 8A)
- Lpp (LIM domain containing preferred translocation partner in lipoma)
- Lrrc8c (leucine rich repeat containing 8 family, member C)
- Maf (MAF bZIP transcription factor)
- Map3k5 (mitogen-activated protein kinase kinase kinase 5)
- Mtdh (metadherin)
- Myot (myotilin)
- Nlgn3 (neuroligin 3)
- Npat (nuclear protein in the AT region)
- Nrp1 (neuropilin 1)
- Nup153 (nucleoporin 153)
- Ormdl1 (ORM1-like 1 (S. cerevisiae))
- Otp (orthopedia homeobox)
- Pcsk5 (proprotein convertase subtilisin/kexin type 5)
- Pdzd2 (PDZ domain containing 2)
- Psmb4 (proteasome (prosome, macropain) subunit, beta type 4)
- Rab35 (RAB35, member RAS oncogene family)
- Rnf207 (ring finger protein 207)
- Rundc3a (RUN domain containing 3A)
- Slc16a4 (solute carrier family 16 (monocarboxylic acid transporters), member 4)
- Slc22a4 (solute carrier family 22 (organic cation transporter), member 4)
- Slc2a12 (solute carrier family 2 (facilitated glucose transporter), member 12)
- Slc38a4 (solute carrier family 38, member 4)
- Slc43a2 (solute carrier family 43, member 2)
- Snx11 (sorting nexin 11)
- Srgap1 (SLIT-ROBO Rho GTPase activating protein 1)
- Stag2 (STAG2 cohesin complex component)
- Tent4a (terminal nucleotidyltransferase 4A)
- Tnip1 (TNFAIP3 interacting protein 1)
- Ube2w (ubiquitin-conjugating enzyme E2W (putative))
- Usp48 (ubiquitin specific peptidase 48)
- Zc3h15 (zinc finger CCCH-type containing 15)
- Zdhhc21 (zinc finger, DHHC domain containing 21)
- Zfhx2 (zinc finger homeobox 2)

Predicted targets whose best site is 7mer-m8 (68):
Erlec1, Nrn1, Fbxo3, Cacna2d4, Arl3, Meioc, Gad2, Mbnl1, Foxm1, Tanc2, Mob2, Tnik, Klhl24, Sec62, Sgtb, Nap1l1, Fbxo33, Itga1, Macir, Swt1, Jazf1, Bbx, Ark2c, Sqor, Rprd2,
Tnr, Cd101, Kcnj16, Ank2, Tsc22d2, Kctd17, Rtkn2, Leap2, Abcc4, Arfip1, Zbtb20, Wdr59, Pik3cb, Fzd7, 1110002L01Rik, Ntn3, Kpna4, Ripor1, Mdga2, Cdca2, Ugt8a, Pax6, Ptpra, Usp3, Nhej1,
Liph, Ptp4a2, Mat2a, Sox17, Rfk, Kcnn3, Elavl1, Glra2, Prrc2c, Xkr4, Slc6a1, Dnajb12, Ywhaz, Acvr1b, Myf6, Mrpl17, Crispld1, Atp7b

Predicted targets whose best site is 8mer (127):
2810459M11Rik Adamts4 Akap19 Amfr Ammecr1 Ank Anks6 Apoc3 Arhgef38 Arl5b Arl5c Armh4 Atxn1 Bicd2 Cacna1c Cbx8 Ccdc32 Cdr1os Celf1 Cep72 Cep97 Chka Chm Chmp3 Clic5
Creg1 Dbn1 Dcx Elk3 Emb Eme1 Enpp6 Etv3 Fam13a Faxc Fgf14 Foxa2 Frmd8 Glis3 Gm9881 Grhl1 Gucy1a2 Hells Homez Hoxc13 Hs6st2 Hspa13 Iars2 Il6ra Itm2a
Jarid2 Kcnb2 Kdm5a Klhdc10 Klhl4 Lhx9 Lsm3 Magi2 Map2k6 Map3k2 Map3k20 Med12l Misp3 Mrpl47 Mtmr3 Myo5c Nacc2 Nampt Nanp Negr1 Niban1 Nptn Nxf1 Nxph1 Nxph4
Onecut2 Pcdhb16 Pcnx1 Pdxdc1 Pepd Per1 Phc3 Pid1 Ppl Prss12 Pura Ramp1 Rbm18 Rims2 Rpusd4 Sema6a Sephs1 Sf3b1 Shisa9 Slc17a2 Slc22a8 Slc30a4 Slc32a1 Smarca1 Sox12
Sp2 Srek1 Ss18l1 Ssx2ip St6galnac2 St8sia4 Stx6 Stx8 Syne3 Syngr4 Tbp Tesk2 Tfap2a Tgfbr1 Tlnrd1 Trim8 Ttc39a Ubr2 Unc5c Usp14 Vamp5 Vta1 Wac Wdr6 Wt1
Zbtb44 Znhit6
